DENBUFYLLINE
Homo sapiens, Probes & Drugs

Targets (7):
- ADORA2B (adenosine A2b receptor): biochemical pActivity 4.5
- ADORA1 (adenosine A1 receptor): biochemical pActivity 4.78
- ADORA2A (adenosine A2a receptor): biochemical pActivity 4.5
- PDE4A (phosphodiesterase 4A): biochemical pActivity 4.35; cellular pActivity 9.77
- PDE4C (phosphodiesterase 4C): biochemical pActivity 4.35; cellular pActivity 9.77
- PDE4B (phosphodiesterase 4B): biochemical pActivity 4.35; cellular pActivity 9.77
- PDE4D (phosphodiesterase 4D): biochemical pActivity 4.35; cellular pActivity 9.77
